Gene list: MP:0000880 decreased Purkinje cell number
Species: Mus musculus
Database: Enrichr library MGI Mammalian Phenotype 2017
Set type: genes associated with a phenotype

Genes (42):
Grid2, Kl, Camk4, Thrb, Rora, Fmr1, Skor2, Vim, Uggt1, Trpc3, Pura, Arsg, Ebf2, Npc1, Atf2, Prnp, Bmi1, Ank3, Lyst, Trim2, Zfp423, Scyl1, Phyh, Atxn1, Fzd4,
Egfr, Herc1, Agtpbp1, Psap, Als2, Pi4k2a, Cacna2d2, Scn8a, Cadps2, B4galt2, Arcn1, Naglu, Npc2, Ireb2, Reln, Kcnj6, Sumf1
